microRNA set: MAP kinase kinase activity (GO:0004708)
Species: Mus musculus
Database: miEAA, GO Annotations indirect mature

microRNAs (77):
mmu-let-7b-5p mmu-miR-1197-3p mmu-miR-1224-5p mmu-miR-124-3p mmu-miR-125b-5p mmu-miR-129-5p mmu-miR-1306-5p mmu-miR-136-5p mmu-miR-143-3p mmu-miR-149-5p mmu-miR-155-5p mmu-miR-15a-5p mmu-miR-181a-5p mmu-miR-18a-5p mmu-miR-18b-5p mmu-miR-1955-3p mmu-miR-1958 mmu-miR-1983 mmu-miR-19b-3p mmu-miR-216a-5p mmu-miR-216b-5p mmu-miR-2183 mmu-miR-21a-5p mmu-miR-224-5p mmu-miR-26a-5p
mmu-miR-296-3p mmu-miR-297b-3p mmu-miR-3064-5p mmu-miR-3070-2-3p mmu-miR-3070-3p mmu-miR-3085-3p mmu-miR-30e-5p mmu-miR-324-3p mmu-miR-326-3p mmu-miR-329-3p mmu-miR-330-5p mmu-miR-338-5p mmu-miR-340-5p mmu-miR-345-3p mmu-miR-34b-5p mmu-miR-362-3p mmu-miR-376c-3p mmu-miR-378a-3p mmu-miR-412-3p mmu-miR-463-3p mmu-miR-465a-5p mmu-miR-465b-5p mmu-miR-465c-5p mmu-miR-466a-3p mmu-miR-466b-3p
mmu-miR-466c-3p mmu-miR-466d-3p mmu-miR-466d-5p mmu-miR-466e-3p mmu-miR-466f mmu-miR-466f-5p mmu-miR-466h-5p mmu-miR-466i-3p mmu-miR-466i-5p mmu-miR-466j mmu-miR-466k mmu-miR-466l-5p mmu-miR-466m-5p mmu-miR-466n-3p mmu-miR-466n-5p mmu-miR-466p-3p mmu-miR-467f mmu-miR-467g mmu-miR-5116 mmu-miR-590-5p mmu-miR-669m-3p mmu-miR-669m-5p mmu-miR-686 mmu-miR-703 mmu-miR-706
mmu-miR-758-3p mmu-miR-92a-3p
